muscle organ development (GO:0007517)
Danio rerio, FishEnrichr library GO Biological Process 2018

Set type: genes annotated to a Gene Ontology biological process

Genes (38):
dysf six1b obscna col6a2 apobec2a gli2a shha mbnl2 myf5 smo large1 mibp2 spega smyd3 gfra3 desmb myod1 col6a4a loxa lama2 dmd dpf3 tcf21 mstnb lamc1
myog unc45b chst11 noc3l lamb1a st8sia3 tbx1 arrb2b ret pax3b scube2 apobec2b desma
